# mmu-miR-30b-5p

Organism: Mus musculus
Source: DIANA-TarBase v9

Targets supported by HITS-CLIP (1806):
1110059E24Rik, 4921524J17Rik, 9530068E07Rik, A130010J15Rik, Aak1, Aasdhppt, Abat, Abca1, Abca3, Abcb7, Abcc3, Abhd17b, Abl2, Acaca, Acad9, Acly, Acp2, Acp6, Acsl1, Actl6a, Actn1, Actr1a, Actr3, Acvr1, Adam10,
Adam19, Adam9, Adap2, Adarb1, Adcy7, Add3, Adgra2, Adgra3, Adgrf5, Adrb2, Adss2, Aff4, Afg3l1, Agfg1, Aggf1, Agk, Ago1, Ago2, Ago3, Ahctf1, Ahi1, Ahnak, Ahr, Ahsa1, AI837181,
Ak3, Akap10, Akap11, Akirin2, Akna, Alcam, Aldh1l1, Aldoa, Alg11, Alg13, Alpk3, Amer1, Ammecr1, Amotl2, Ampd3, Amt, Anapc7, Ank2, Ankfy1, Ankhd1, Ankle2, Ankra2, Ankrd12, Ankrd17, Ankrd28,
Ankrd44, Ankrd52, Anks4b, Anln, Antxr2, Ap2a1, Ap2b1, Ap4b1, Apaf1, Apba1, Apbb3, Apob, Apool, App, Appl2, Araf, Arcn1, Arf3, Arf4, Arfgef1, Arfgef3, Arhgap12, Arhgap19, Arhgef3, Arhgef6,
Arid1a, Arid1b, Arid4a, Arid4b, Arid5b, Arih1, Arl14ep, Arl4c, Arl6ip5, Arl8b, Arln, Arpp19, Arrdc1, Arvcf, As3mt, Asap1, Asb3, Ash1l, Aspm, Atad2, Atad2b, Atad5, Atf1, Atf2, Atf7ip,
Atg12, Atg2b, Atl2, Atn1, Atosa, Atp11a, Atp11c, Atp13a3, Atp1b1, Atp2a2, Atp2b1, Atp5f1a, Atp5mc3, Atp5pb, Atp6v0c, Atp6v0d1, Atp8a1, Atp8b4, Atr, Atxn1, Avl9, Azin1, B230219D22Rik, B3galnt2, B3gat1,
B3glct, B3gnt2, B4galt1, B4galt5, B4galt6, Bach2, Baz2b, Bbs5, Bbx, BC005561, Bcl10, Bcl11a, Bcl2l11, Bcl2l13, Bcl9, Bcor, Bcorl1, Bdp1, Becn1, Bhlhe40, Birc2, Blcap, Blm, Blmh, Bltp1,
Bmp2k, Bnip3l, Bpnt1, Bptf, Brap, Brd1, Brd10, Brd2, Brd3, Brd4, Brdt, Brinp2, Brix1, Brwd1, Brwd3, Btbd10, Btbd7, Btbd9, Btrc, Bysl, Bzw2, C2cd3, C6, C9orf72, Cabin1,
Cacul1, Cadm1, Calcrl, Caln1, Camk2n1, Camk4, Camkk2, Camsap2, Camta1, Canx, Cap1, Capn7, Caprin2, Capza2, Cars1, Casp6, Casp8ap2, Casq2, Cbfb, Cblb, Cbll1, Cbr4, Cbx2, Ccdc186, Ccdc28a,
Ccdc34, Ccdc47, Ccdc6, Ccdc71l, Ccdc82, Ccdc97, Ccm2, Ccna2, Ccne2, Ccnf, Ccnjl, Ccnk, Ccnl1, Ccnt2, Ccny, Ccr5, Cct5, Ccz1, Cd164, Cd226, Cd274, Cd28, Cd34, Cd37, Cd47,
Cdc123, Cdc16, Cdc37l1, Cdc40, Cdc42, Cdc42bpb, Cdc50a, Cdc73, Cdca2, Cdca7l, Cdh2, Celf1, Celf2, Celf3, Celf4, Cemip2, Cenpf, Cep135, Cep170, Cep170b, Cep350, Cep41, Cep68, Cep78, Cep85l,
Cept1, Cert1, Cfh, Cfhr4, Cfi, Cggbp1, Chd1, Chd2, Chd7, Chd8, Chl1, Chmp4b, Chst2, Chsy1, Chuk, Cip2a, Ckap5, Clcn3, Cldnd1, Clic4, Clint1, Clip1, Cltc, Cluh, Clybl,
Cmas, Cmip, Cmtm4, Cnnm4, Cnot11, Cnot6, Cnot9, Cnst, Coa4, Coa7, Cobll1, Cog2, Cog3, Cog7, Col12a1, Col14a1, Col15a1, Col4a1, Col9a3, Copg2, Cops2, Coq3, Coq5, Corin, Cox15,
Cpeb2, Cpq, Cpsf3, Cpsf6, Cpt1a, Creb1, Crebbp, Crim1, Crip2, Crk, Crkl, Csde1, Csf1r, Csf2rb, Csk, Csmd1, Csnk1a1, Csnk1g1, Csnk1g3, Csnk2a1, Cstf2, Cth, Cthrc1, Ctnna1, Cul1,
Cul2, Cul3, Cul5, Cux1, Cwf19l2, Cxcl2, Cyb5b, Cybc1, Cyfip1, Cyld, Cyp2c23, Cyp51, Cyria, Cyrib, Dact1, Dbt, Dcaf10, Dcaf12, Dcaf17, Dcaf7, Dcbld1, Dcp1a, Dcp2, Dcph1, Dctn6,
Dcun1d1, Dcun1d3, Ddah1, Ddhd1, Ddi2, Ddit4, Ddx17, Ddx19b, Ddx24, Ddx3y, Ddx46, Ddx5, Ddx6, Dennd11, Dennd1b, Dennd2c, Dennd5b, Dennd6a, Desi2, Dexi, Dgkh, Dgkq, Dgkz, Dhrs1, Dhx30,
Dhx36, Dhx40, Dhx9, Diaph3, Dicer1, Dio2, Dip2b, Dkc1, Dlg5, Dmtf1, Dmxl2, Dnaja2, Dnajb14, Dnajc13, Dnm1l, Dnmbp, Dnmt1, Dnmt3a, Dock1, Dock11, Dock5, Dock9, Dolpp1, Dot1l, Dph5,
Dpm1, Dpy19l1, Dpyd, Dpysl2, Dr1, Drg2, Dsc2, Dsp, Dst, Dstyk, Dtx2, Dusp1, Dusp7, Dync1li1, Dync1li2, E2f3, Ebag9, Edc3, Edem1, Edem2, Edem3, Ednra, Eea1, Eef1e1, Eefsec,
Efna5, Efr3a, Eftud2, Ehd4, Eif1a, Eif2b1, Eif3e, Eif4a2, Eif4e, Eif5a2, Elavl1, Ell, Ell2, Elmo1, Elmod2, Elovl5, Elovl6, Elp3, Emd, Emg1, Eml4, Emp1, Emsy, Enc1, Enox2,
Ensa, Entpd5, Ep400, Epas1, Epb41, Epb41l1, Epb41l4b, Epc1, Epc2, Ephx1, Eprs1, Erbin, Erc1, Ergic3, Eri1, Eri2, Erlin1, Espn, Esyt2, Etaa1, Etf1, Ethe1, Etv6, Exoc4, Exoc6,
Exoc6b, Extl2, Ezh2, Faf1, Fam117b, Fam120a, Fam124a, Fam133b, Fam168b, Fam199x, Fam234b, Fam43a, Fam76b, Fam91a1, Fas, Fat1, Fat2, Fbxl20, Fbxl5, Fbxo22, Fbxo28, Fbxo32, Fbxo42, Fbxo45, Fbxo8,
Fbxw11, Fbxw7, Fcho2, Fech, Fga, Fgd6, Fgl1, Fhip2a, Firrm, Fkbp3, Fmnl1, Fmnl2, Fmnl3, Fmr1, Fndc3a, Fnip2, Fosl2, Foxo3, Foxp1, Foxp2, Foxp4, Fpgt, Frg1, Frs2, Fubp1,
Fubp3, Fundc1, Fyco1, Fzd3, G3bp1, G3bp2, Gabra2, Gabra6, Galnt1, Galnt17, Galnt7, Gan, Gapvd1, Garre1, Gcdh, Gclc, Gcn1, Gcsh, Gdap2, Get4, Ggnbp2, Gigyf1, Gigyf2, Gimap8, Gimap9,
Gja1, Glcci1, Glce, Gldc, Gls, Glt1d1, Gm49368, Gm49510, Gm7072, Gmeb2, Gmfb, Gmppa, Gna13, Gnai2, Gnao1, Gng12, Gnpda1, Golph3, Golt1b, Gorasp2, Gpatch8, Gpcpd1, Gpd1l, Gpi1, Gpld1,
Gpm6b, Gpnmb, Gpr157, Gpr183, Gpr27, Gprin3, Gpt2, Gramd4, Grb10, Grb14, Grk5, Grpel2, Gsk3b, Gskip, Gstk1, Gstm3, Gtf2a1, Gtf2e2, Gtf2f2, Gtf2h4, Gtf3c1, Gucd1, Gzf1, Gzmb, H2-T23,
H2bc18, H4c9, Haus4, Haus6, Hbp1, Hc, Hcfc2, Hdgf, Hdgfl3, Heatr1, Hectd1, Hectd2, Helb, Helz, Herc1, Herc2, Hif1a, Hipk1, Hivep3, Hmbox1, Hmbs, Hnrnpa0, Hnrnpab, Hnrnpd, Hnrnpl,
Hnrnpm, Hnrnpu, Hnrnpul2, Hs6st1, Hsd3b5, Hsdl2, Hspa14, Hspa4, Hspa4l, Hspa5, Hspb1, Hspb2, Hsph1, Htra2, Huwe1, Hyal2, Hycc2, Iah1, Ibtk, Idh1, Ier2, Ier5, Iffo2, Ifit1, Ifnar2,
Ifngr2, Igf1, Igf1r, Igf2r, Ikzf1, Il12rb2, Il1a, Il21r, Il2rg, Il4ra, Il6ra, Il6st, Ilf3, Impact, Inhba, Inhbb, Ino80d, Inpp4a, Inpp5a, Inpp5d, Inpp5f, Insig2, Ints2, Ints3, Ints6,
Ints8, Ints9, Ipmk, Ipo5, Ipo7, Irag2, Irf1, Irf2bp2, Irf4, Itfg1, Itga5, Itgb1, Itgb3, Itgb8, Itih5, Itpk1, Itsn1, Itsn2, Ivns1abp, Jade3, Jak1, Jak2, Jakmip2, Jdp2, Josd1,
Jph4, Junb, Kalrn, Kansl1, Kantr, Kat6a, Kbtbd8, Kctd5, Kctd7, Kdm3a, Kdm5a, Kdm5b, Kdm6b, Kdm7a, Khnyn, Kidins220, Kif11, Kif1a, Kif21b, Kif5b, Klf10, Klf13, Klhdc1, Klhdc2, Klhl2,
Klhl20, Klhl28, Klhl3, Klhl5, Kmt2a, Kmt2c, Kmt2d, Kmt2e, Kmt5b, Kpna1, Kpna3, Kpna4, Kpna6, Kras, Kremen1, Krt1, Ksr1, Kxd1, Lacc1, Lamc1, Lamp2, Laptm4a, Larp1, Larp7, Lclat1,
Lcmt1, Lcor, Lcorl, Lcp2, Ldlrap1, Lepr, Leprotl1, Lgi1, Lhx1, Lifr, Lig3, Limd1, Lims1, Lin7c, Lin9, Lipa, Lmbrd1, Lmbrd2, Lmln, Lmnb1, Lmo7, Lnpep, Lnpk, Lnx2, Lonrf1,
Lpgat1, Lpin2, Lpp, Lrba, Lrch3, Lrp6, Lrpap1, Lrrc40, Lrrk2, Lsm14b, Lss, Luc7l, Luc7l2, Luc7l3, Lyst, Lztr1, M6pr, Macf1, Maco1, Macroh2a1, Maf, Mafg, Magi3, Magt1, Malt1,
Maml1, Man1a, Man2a1, Manf, Map3k1, Map3k5, Map3k7, Mapk6, Mapk8, Mapkbp1, Mapre1, Marchf6, Marchf7, Marcks, Marf1, Mark3, Mast4, Mat1a, Mat2a, Mbd5, Mbd6, Mboat1, Mbtd1, Mcf2l, Mcm3ap,
Mcm6, Mctp2, Mcur1, Mdm4, Mecp2, Med13, Med14, Med21, Med23, Med28, Mef2c, Mef2d, Metap1, Mettl3, Mex3b, Mex3c, Mfsd6, Mfsd8, Mga, Mia3, Mib1, Mical1, Mid1ip1, Mier1, Mier2,
Mier3, Mims1, Mims2, Minpp1, Mios, Mis18bp1, Mitd1, Mkrn3, Mlec, Mlxip, Mmachc, Mmd, Mmgt1, Mmp15, Mnat1, Mob1a, Mob1b, Mob3a, Mob4, Mon2, Morc3, Mrc1, Mrpl1, Mrpl35, Mrpl38,
Mrps12, Mrtfb, Msantd7, Msh2, Msi2, Msl2, Msr1, mt-Nd5, Mta3, Mtdh, Mthfd1l, Mtmr10, Mtmr3, Mtpn, Mtrex, Mtx1, Mul1, Mxd4, Mybl1, Mycbp2, Myef2, Myh9, Mynn, Myo5a, Myo6,
Myo9a, Naa15, Naa25, Naa30, Nab1, Nabp1, Nagpa, Nampt, Nanos1, Nasp, Nat1, Nbea, Nbeal1, Ncam1, Ncapd3, Nck1, Nck2, Nckap1, Ncoa2, Ncoa3, Ncoa7, Nedd1, Nedd4, Nedd4l, Neil3,
Nek7, Nek9, Nemp2, Net1, Neto1, Nfat5, Nfatc1, Nfatc2ip, Nfatc3, Nfia, Nfib, Nfya, Nfyb, Nhsl3, Nipbl, Nkrf, Nmd3, Nmt1, Nnt, Nob1, Nol4l, Nol8, Nop58, Nopchap1, Npepps,
Nppa, Nr4a2, Nr5a2, Nr6a1, Nras, Nrde2, Nrep, Nrip1, Nrxn3, Nsd1, Nsd3, Nsf, Nsg1, Nsg2, Nt5e, Nudcd1, Nudcd3, Nufip2, Numa1, Nup107, Nup155, Nup160, Nup210, Nup42, Nup58,
Nup88, Nup98, Nus1, Nxt2, Obi1, Ocrl, Oga, Ogdh, Ogdhl, Ogt, Ola1, Orc3, Orc5, Osbpl11, Osbpl8, Osbpl9, Osgepl1, Ostm1, Otud4, Otud5, Otud6b, Ovol1, Oxr1, Oxsr1, P2ry6,
P4ha1, P4ha2, Pabpc1, Pafah1b2, Pak1ip1, Pakap, Palb2, Palld, Pan3, Pank3, Papola, Paqr7, Parp16, Parp2, Parp6, Parpbp, Patl1, Pbrm1, Pcdh10, Pcdhgc3, Pcgf3, Pck1, Pctp, Pcyt2, Pdcd6ip,
Pdcl, Pde4b, Pde7a, Pdgfra, Pdk1, Pdk2, Pdpr, Pds5b, Pdss1, Pdzrn3, Peak1, Pecr, Per2, Pex2, Pfkp, Pfn2, Pgbd1, Pgcka1, Pgm1, Pgm2l1, Pgp, Phc3, Pheta1, Phf19, Phf20,
Phf6, Phip, Phtf2, Picalm, Pid1, Piga, Pign, Pigw, Pik3c3, Pik3ca, Pik3cb, Pik3cd, Pik3r1, Pim3, Pip4k2a, Pip4k2b, Pitpna, Pitpnc1, Pitpnm2, Pkn2, Pkp2, Plaa, Plagl2, Plcg1, Plcxd2,
Plekha2, Plekhb2, Plekhm3, Plgrkt, Plod2, Plrg1, Pls3, Plxna1, Plxna2, Plxnc1, Pnisr, Pnkd, Pnpla8, Pola1, Pold4, Poldip3, Polr1h, Polr3e, Polr3g, Pou2f1, Ppa1, Ppargc1b, Ppfia1, Ppid, Ppih,
Ppil4, Ppip5k2, Ppm1a, Ppm1b, Ppp1cb, Ppp1r12a, Ppp1r15b, Ppp1r18, Ppp1r3a, Ppp1r3c, Ppp2r1a, Ppp2r2d, Ppp3ca, Ppp4r3a, Ppp4r3b, Prdm1, Prdx6, Prelid1, Prkar1a, Prkca, Prkch, Prkd3, Prkdc, Prlr, Prmt1,
Proser1, Prpf4b, Prpf8, Prr11, Prr36, Prrc2b, Prrt2, Prune2, Psd3, Psen1, Psen2, Psmb1, Psmb2, Psmc2, Psmc3, Psmd12, Psmd14, Psmd5, Psme3, Psme4, Pspc1, Ptafr, Ptar1, Ptges3, Ptgfrn,
Ptgr3, Ptk2b, Ptk7, Ptpa, Ptpn2, Ptpn21, Ptpn22, Ptpn3, Ptpn4, Ptprf, Ptprz1, Pum1, Pura, Purb, Purg, Pus10, Pwwp2a, Pxn, Pycard, Qki, R3hdm1, Rab10, Rab11a, Rab11fip2, Rab18,
Rab1a, Rab22a, Rab23, Rab2a, Rab33b, Rab35, Rab4b, Rab5if, Rab8a, Rab8b, Rabgap1l, Rac2, Rad23b, Rad51, Ralbp1, Ralgapa1, Ranbp2, Ranbp6, Rap1b, Rap1gds1, Rap2c, Rapgef2, Rapgef6, Rarg, Rars2,
Rasa1, Rasa2, Rasd1, Rasgef1a, Rasgef1b, Rasgrp1, Rassf8, Rb1, Rb1cc1, Rbbp6, Rbl1, Rbm12, Rbm15, Rbm25, Rbm26, Rbm47, Rbm7, Rbms1, Rbpj, Rc3h1, Rc3h2, Rcbtb1, Rcor1, Rdx, Reck,
Reep1, Reep3, Reep4, Relch, Rest, Rev3l, Rfx1, Rfx3, Rfx7, Rgl2, Rgs12, Rgs17, Rgs8, Rhebl1, Rhno1, Rhob, Rhobtb1, Rhot1, Rictor, Rif1, Rint1, Riok1, Rlf, Rlim, Rmdn1,
Rmnd5a, Rnaset2a, Rnf103, Rnf11, Rnf128, Rnf138, Rnf139, Rnf157, Rnf169, Rnf19a, Rnf19b, Rnf2, Rnf220, Rnf4, Rnf44, Rnf6, Rnmt, Rock2, Rogdi, Rora, Rpa2, Rpl4, Rpn2, Rpp14, Rps6ka1,
Rps6ka3, Rps6ka5, Rrad, Rras2, Rrm2, Rsbn1, Rsbn1l, Rtkn, Rtn1, Rtn4, Rtn4r, Rtp3, Rttn, Rundc3b, Rwdd4a, S100a10, Sack1h, Sacs, Samd4, Samd8, Sap30, Sar1b, Satb1, Sbf1, Sbk1,
Sbno1, Scamp1, Scamp5, Scaper, Scara5, Scd1, Scmh1, Scn1a, Scn2a, Scn3a, Scn8a, Scyl2, Scyl3, Sdad1, Sdc1, Sec13, Sec16a, Sec23a, Sec23b, Sec24a, Sec24c, Sec24d, Sec61a2, Secisbp2l, Sel1l,
Sele, Sema3a, Sema4c, Sema4d, Sema6d, Sema7a, Senp1, Senp2, Sept2, Septin11, Septin2, Septin6, Septin7, Serinc1, Sesn3, Setd1b, Setd2, Setd5, Setmar, Setx, Sf1, Sf3b1, Sfr1, Sgcb, Sgk3,
Sgpp1, Sh2b3, Sh3pxd2a, Sh3rf1, Shoc2, Siah2, Sigirr, Sik3, Simc1, Sin3a, Skil, Skp1, Skp2, Slain1, Slamf7, Slc11a2, Slc12a7, Slc16a1, Slc19a2, Slc1a2, Slc22a5, Slc25a12, Slc25a40, Slc25a46, Slc29a3,
Slc30a4, Slc30a7, Slc35a4, Slc35a5, Slc35b2, Slc35b3, Slc35b4, Slc35c1, Slc35d1, Slc35d3, Slc35h1, Slc36a1, Slc38a2, Slc38a4, Slc38a7, Slc38a9, Slc39a10, Slc3a2, Slc40a1, Slc41a2, Slc4a1ap, Slc5a3, Slc6a9, Slc71a2, Slc72a1,
Slc7a6, Slc9a1, Slc9a8, Slco1a1, Slco1c1, Slco5a1, Slf1, Slk, Smad4, Smap1, Smarcb1, Smarcd2, Smc1a, Smc2, Smcr8, Smim10l1, Smim14, Smpd2, Snai2, Snapc1, Snd1, Sntb1, Snx12, Snx18, Snx2,
Snx27, Snx3, Snx30, Snx33, Snx4, Snx5, Snx6, Snx8, Soat1, Sobp, Socs1, Socs3, Socs5, Socs6, Sorbs2, Sos1, Sox12, Spacdr, Spag9, Spast, Spcs3, Spdl1, Spen, Spin4, Spop,
Spopl, Sppl2a, Spry2, Sptan1, Sptb, Srgap3, Srp72, Srpk2, Srpra, Srsf1, Srsf10, Srsf4, Srsf7, Ssh1, Ssh2, Ssr3, St8sia4, Stag1, Stag2, Stam2, Stat4, Stat6, Stbd1, Stc2, Stim2,
Stk17b, Stk35, Stk39, Stradb, Strip1, Stt3a, Stxbp1, Stxbp5, Stxbp6, Sucla2, Sugt1, Supt16, Svil, Svop, Swt1, Syncrip, Syngr3, Synpr, Sypl1, Tab2, Tab3, Tada2a, Taok1, Tap2, Tasor,
Tasp1, Tax1bp1, Tbc1d10b, Tbc1d15, Tbc1d22b, Tbc1d23, Tbc1d4, Tbl1xr1, Tbl2, Tceanc2, Tcerg1, Tcf25, Tcf4, Tcf7, Tcf7l2, Tcp11l2, Tecr, Tenm3, Tent5a, Tepsin, Tet1, Tet2, Tet3, Tex10, Tex2,
Tfdp1, Tfpi, Tfrc, Tgds, Tgfbr1, Tgm2, Ticam2, Timm17a, Timm22, Tiparp, Tlk2, Tm6sf1, Tm9sf2, Tmcc1, Tmed7, Tmeff1, Tmem106b, Tmem109, Tmem117, Tmem131, Tmem131l, Tmem135, Tmem161a, Tmem170b, Tmem181a,
Tmem220, Tmem258, Tmem26, Tmem260, Tmem38a, Tmem41a, Tmem50b, Tmem60, Tmem62, Tmem64, Tmem68, Tmem87a, Tmpo, Tmx1, Tnfrsf11a, Tnik, Tnpo1, Tnrc6a, Tnrc6b, Tnrc6c, Tob1, Tollip, Tomm70a, Top2a, Top2b,
Topors, Tor1b, Tor3a, Tox3, Tprkb, Tra2b, Traf1, Traf3, Traf3ip2, Trak2, Tram1, Trappc1, Trib1, Trim24, Trim36, Trim37, Trio, Trip12, Trnt1, Trp53inp1, Trpm7, Trps1, Trrap, Tsc22d2, Tspan12,
Tspan32, Ttc14, Ttc39b, Ttll4, Ttn, Ttyh3, Tuba4a, Tubb5, Tubgcp2, Tubgcp5, Tusc3, Tut4, Tut7, Twf1, Txk, Txndc11, Txndc16, Txnl1, U2surp, Uba6, Ubac2, Ube2g1, Ube2j1, Ube2w, Ube3a,
Ube3c, Ube4b, Ubfd1, Ubn1, Ubn2, Ubp1, Ubr2, Ubr3, Ubr4, Ubr5, Ubxn7, Ugcg, Ugdh, Ugt2b35, Uhmk1, Umps, Unc50, Unc5c, Unc93b1, Usb1, Uso1, Usp14, Usp15, Usp2, Usp25,
Usp28, Usp32, Usp33, Usp34, Usp37, Usp38, Usp45, Usp47, Usp48, Usp8, Usp9x, Uspl1, Utp20, Uty, Vamp3, Vapa, Vash2, Vat1, Vcl, Vcp, Vdac1, Vezf1, Vim, Vopp1, Vps13a,
Vps13c, Vps26b, Vps35, Vps4b, Vps8, Vti1b, Wac, Wapl, Washc4, Wasl, Wbp1l, Wbp4, Wdr1, Wdr18, Wdr26, Wdr7, Wdr82, Wipf1, Wipf3, Wnk1, Wrn, Wwp1, Xirp1, Xpnpep3, Xpo1,
Xpo4, Xpo5, Xpo6, Xpo7, Xrn1, Yap1, Ybx3, Yod1, Ypel2, Ypel5, Ythdc1, Ythdc2, Ythdf1, Ythdf3, Ywhag, Yy1, Zbtb11, Zbtb18, Zbtb20, Zbtb34, Zbtb38, Zbtb39, Zbtb4, Zbtb41, Zbtb44,
Zbtb6, Zbtb7a, Zc3h12a, Zc3h15, Zcchc14, Zcchc2, Zcchc24, Zdhhc17, Zdhhc20, Zdhhc21, Zdhhc6, Zeb2, Zfand5, Zfand6, Zfat, Zfc3h1, Zfp106, Zfp142, Zfp143, Zfp148, Zfp280b, Zfp281, Zfp292, Zfp326, Zfp407,
Zfp445, Zfp507, Zfp516, Zfp518a, Zfp521, Zfp644, Zfp652, Zfp654, Zfp655, Zfp729a, Zfp746, Zfp790, Zfp800, Zfp827, Zfp871, Zfx, Zfyve1, Zhx1, Zkscan1, Zmym1, Zmym3, Zmym4, Zmynd8, Znfx1, Znrf1,
Zranb1, Zranb3, Zrsr1, Zrsr2, Zzef1, Zzz3

Targets supported by HITS-CLIP, Western Blot (1):
Smad1

Targets supported by HITS-CLIP, qCLASH (4):
- Tmem245 (transmembrane protein 245)
- Pptc7 (PTC7 protein phosphatase homolog)
- Setd7 (SET domain containing (lysine methyltransferase) 7)
- Lmbr1l (limb region 1 like)

Targets supported by Western Blot (1):
- Runx2 (runt related transcription factor 2)

Targets supported by qCLASH (11):
- Anp32b (acidic nuclear phosphoprotein 32 family member B)
- Arglu1 (arginine and glutamate rich 1)
- Atl3 (atlastin GTPase 3)
- Eif2s2 (eukaryotic translation initiation factor 2 subunit 2 beta)
- Fcmr (Fc fragment of IgM receptor)
- Nucleolin (nucleolin multifunctional protein)
- Rpl18a (ribosomal protein L18A)
- Rrm1 (ribonucleotide reductase M1)
- Ss18 (SS18, subunit of BAF chromatin remodeling complex)
- Ssr1 (signal sequence receptor, alpha)
- Tmem38b (transmembrane protein 38B)
